TNFR1-induced proapoptotic signaling
Rattus norvegicus, Reactome, Enrichment Map gene sets

Identifier: R-RNO-5357786.1
Note: members projected from human orthologs

Genes (22):
- Birc2 (baculoviral IAP repeat-containing 2)
- Birc3 (baculoviral IAP repeat-containing 3)
- Cyld (CYLD lysine 63 deubiquitinase)
- Fadd (Fas associated via death domain)
- Ikbke (inhibitor of nuclear factor kappa B kinase subunit epsilon)
- Mib2 (MIB E3 ubiquitin protein ligase 2)
- Otud1 (OTU deubiquitinase 1)
- Otud7b (OTU deubiquitinase 7B)
- Rbck1 (RANBP2-type and C3HC4-type zinc finger containing 1)
- Ripk1 (receptor interacting serine/threonine kinase 1)
- Rnf31 (ring finger protein 31)
- Spata2 (spermatogenesis associated 2)
- Tbk1 (TANK-binding kinase 1)
- Tnf (tumor necrosis factor)
- Tnfaip3 (TNF alpha induced protein 3)
- Tnfrsf1a (TNF receptor superfamily member 1A)
- Tradd (TNFRSF1A-associated via death domain)
- Traf2 (Tnf receptor-associated factor 2)
- Usp2 (ubiquitin specific peptidase 2)
- Usp21 (ubiquitin specific peptidase 21)
- Usp4 (ubiquitin specific peptidase 4)
- Xiap (X-linked inhibitor of apoptosis)
